Organism: Homo sapiens
Source: GTRD 20.06 (part 1 of 4)
Method: at least one ChIP-seq meta-cluster of the factor in the promoter, -1000 to +100 bp from the transcription start site

Bound genes (10464):
DHX38, WDR7, ENTPD4, CEP72, ENSG00000255104, DDX39A, ACY1, PTPDC1, WWC2, RNA5SP18, LIPT2, TEX38, ZNF641, TRA2B, CLUH, PTPN4, ITPR1, COMMD6, RAB1B, UBE3B, SEC23A, GTPBP8, SYCE2, NUP93-DT, ENSG00000280893,
AC026202.2, ENSG00000281620, XPO6, ZNF764, UBE2D1, ENSG00000269038, ACTN3, HUS1, DNAAF19, ZNF41, CCR5AS, DNAJC7, SERP1, ENSG00000261886, SLC66A2, MORN5, ATP8B4, ACAA2, TOPORS, MTBP, DNAJC27, HDHD5, HARS1, GINS2, M6PR,
LINC00929, ENSG00000227946, HIST2H2AA4, RNF217-AS1, RELL2, TOMM70, PACSIN2, UQCRQ, BYSL, MAT2B, ENSG00000259595, ENSG00000224505, USP54, DGKA, MAP3K14, RNF11, NACC1, RSRC1, MIA3, GNB5, ELL3, SNRPA1, CEP350, SLC2A4, REEP3,
FMN1, DNM1L, CRACD, AF131215.6, AC083880.1, TNFRSF10B, ENSG00000233509, PPP1R10, TECPR1, ZNF607, TMEM126B, ZNF506, UBFD1, CAPN7, NPIPB2, FBXO15, H2BC10, AC112907.3, TMC5-AS1, RNF182, GMFB, MTMR9, CPTP, YIPF2, SUGP2,
MRPS24, RNA5SP221, GRAMD2B, RMND5B, KHNYN, AP002433.1, AC087280.2, ENSG00000256206, SSH1, MED13L, EEIG2, SAT2, POP7, TTC1, WDR11, ENSG00000267321, RPAP2, DEPDC5, SESN1, KRABD4, ENSG00000238045, LRCH4, ETV3, CDK19, SSB,
PIAS3, BCL6, TMEM201, SCAMP3, ZNF559, ZBTB20, TOR1A, AC010487.3, TTLL3, PARS2, MAP3K7CL, AC012368.1, PGAM5, ASF1B, PNISR, AC016773.1, DDX19B, RUSF1-DT, LIX1L, RELCH, KRT10, CGRRF1, TMEM245, PLOD1, ARSK,
ENSG00000232504, HS2ST1, TSEN15, CEP162, AC004908.2, ARL4A, NME4, ENSG00000261029, DYNLRB2, MANBA, MEAF6, ENSG00000273734, MACROH2A1, ANO10, IREB2, PEX6, ARHGAP45, RSBN1, PDPR, MID1IP1, NOC4L, ENSG00000141858, TNPO2, CARD8, IFITM1,
WWC3, FAM222B, MCUB, AKAP13, ETFDH, SNORA61, NDUFB2-AS1, TEX10, VRK1, NMT1, RTEL1-TNFRSF6B, CYSRT1, FAM151B-DT, MRPL35, DYNLL1, AL512604.3, FBXO34, ZNF766, ENSG00000255292, FGF14-AS2, GLE1, PDE3B, ZNF256, ACAD9, MVB12A,
AVEN, TAF4, VPS26B, STAG1-DT, MAP3K2, MSRB2, CDH15, STKLD1, ELAC1, IRF7, ALG2, IFT22, TIMM50, SMAD2, SLC12A7, PTCD2, CPA3, HDGF, LOC105372738, ZFHX3-AS1, SLC35H1, PRORSD1P, SPATA13, AGBL5-AS1, CCR7,
APOBEC3C, DBP, ENSG00000276302, NIPSNAP3A, ENSG00000240766, AC005280.1, MCM7, AK2, APTR, MIR1229, ELOA, ADAMTS17, SPRYD3, CEP20, LEMD3, RPS8, MED1, PIGP, L3HYPDH, MFSD1, LOC105369147, NUB1, VPS36, TBC1D8-AS1, DEDD2,
TMEM160, AL645608.7, CYB5D1, NUDT17, CEP68, TMEM123-DT, CCT6A, C1D, MIER3, PSMB8-AS1, LRP10, MYG1, ZNF43, TKT, STPG1, DIAPH3, CCT6B, FLOT2, ENSG00000264300, AC012615.1, POLL, GNS, GSTK1, MSL3P1, MCRS1,
BLCAP, TSTD2, ZNF446, MRPL38, RSPH1-DT, RFC3, MIR4258, STYX, RAB11B, CRLS1, VPS29, JSRP1, ROBO3, COMMD2, DDX23, AC091271.1, ABHD14B, ENSG00000260905, AC008738.1, RPN2, LINC02396, PHF23, GYPB, PI4KA, KIF20B,
SMARCC1, PRRT4, PCBP4, INO80B, CCDC32, PRPF31, ENSG00000260584, LOC107984643, ENSG00000223508, TBCA, TRUB2, SNCA, RBIS, IVD, ARPC1B, TBX3, H2AZ2, LINC02470, DNAJC3, ENSG00000249189, AL353708.1, CPSF6, WDR25, PRDM10-DT, BLVRA,
ZNF260, ZNF283, AKAP17A, TCP11L2, LINC02762, EMC8, ENSG00000258568, ANXA4, COX4I1, LRRC41, ENSG00000224043, SVIL-AS1, COP1, SLC35A3, GARRE1, PSMD7, CSK, ENSG00000103472, AKAP1-DT, NFU1, MYBL1, SLC25A21-AS1, GUSB, PSENEN, ATOSA,
IER5, ZNF767P, TBC1D13, MKKS, UBALD1, RSRP1, SRI, PLPP5, KPTN, ENSG00000259115, FBXL4, LOC107985222, ZMYND11, PANX1, ASIC4, ENSG00000197182, ENSG00000258748, AC090607.5, RANBP2, ZNF839, TM7SF3, MBNL3, SMG7-AS1, SREK1, LRRC47,
RUFY2, CKLF-CMTM1, ARL2BP, HDIP1, MAGOHB, BBS9, POU6F1, PPFIBP1, BBS2, ECE2, USP6NL-AS1, DSN1, FAM220A, GADD45B, GDF5, NSUN5, ELAVL1, RFX3, HCG18, FDPS, IPO4, ENSG00000130703, DDX41, PER2, SUGT1P4-STRA6LP-CCDC180,
TFAP2A, ENSG00000258469, DCTN2, ARID1B, BX323046.1, HM13, NCAPH, ENSG00000243766, AC015726.2, SNX8, ABCB9, FBF1, CNIH2, CSTF2, HEATR5A-DT, LMNB1, MXD4, GNAQ, SEPTIN7P13, ENSG00000213888, ADCY7, GNA11, ULK4, MPDU1, CHERP,
ENSG00000259577, MSL1, SP110, BIRC2, NTNG2, YWHAB, COG5, ENSG00000273537, MATR3, LENEP, LRRC77P, ENSG00000283332, HTR7P1, RNF103, TOR1AIP1, AP2S1, ACCS, CYB5R3, STX18, ZNF155, GDAP1, CCP110, MOB1A, TMEM65, AMOTL1,
KIF1B, ENSG00000235944, CAPN12, EIF2B1, ENSG00000224584, ATP6V0B, SNORD100, ARHGAP25, ZNF490, KCMF1, PCDHA2, NUP160, ENSG00000249209, ATG4A, SNORD15A, RNPC3, LOC101927141, PIGO, RBPMS, TBC1D2B, MFGE8, TGIF1, DDX59-AS1, FSBP, PLVAP,
GCFC2, PEX11G, DAAM1, ENSG00000272677, AC079610.1, GPATCH3, ROCK2, MAP1LC3B, BRCA2, JPT2, CCDC191, RWDD2A, ENSG00000239569, KMT2C, APOBEC3F, CCDC14, ATM, CC2D1A, FHL1P1, LINC00656, CALU, PRDX3, CBX3, SLC25A35, AP001107.2,
JMJD8, GPSM3, ENSG00000213904, COMMD4, VPS26C, CCT6P3, CTNNB1, PPP1R3E, RCC2, AHDC1, SPRTN, LINC02453, ENSG00000224680, PAGR1, ZNF620, MBLAC2, NME1, ARF1, RNASEK, SLC25A3, ZMYND19, DNAJB5, C19orf53, AP003119.3, H2BC3,
SPINK6, KCTD6, DACT3, POLR2L, MOCS3, ENSG00000253669, RDH13, ENSG00000233203, ENSG00000267827, SOCS2, FLT3LG, NDUFAF5, NSUN3, RAB12, AC137590.2, NXF1, MILIP, HSD17B1-AS1, MSH3, RAMAC, BDH1, UBAC1, RIC8B, ENSG00000251445, RNF168,
RRBP1, CRIPT, AHCTF1, CSPP1, ENSG00000258101, FKBP4, INSIG2, RBM10, TBC1D22A, ENSG00000279692, TBC1D10A, ENSG00000229766, MARCHF8, KCNQ1OT1, INTS9, ZNF555, RASSF1, DYNLL2-DT, HEXD, MOSPD2, AP006287.2, ABCA7, CHPF2, PPP3CB-AS1, AC008763.1,
DNAJC25-GNG10, RPS2, AP001453.1, MIR7845, RPL38, LINC00327, YTHDC1, LDAH, AL162497.1, REXO1, ENSG00000266086, ENSG00000233806, PDCD7, H2BC17, HTD2, ROM1, ENSG00000270136, ZNF670-ZNF695, RNVU1-6, CRADD, MICU1, KANK2, ENSG00000228624, WEE1, GANC,
ANKS3, RPL34-DT, ANKRD13B, TMBIM1, KCNN2, HES6, MTFMT, ZNF343, STEAP3, AC008937.1, TRIM44, ICE2, TRGC2, DTYMK, XAB2, RNF113A, SLC35B3, RNVU1-4, H1-5, ENSG00000275198, ST3GAL2, MAIP1, LYPLAL1-DT, MRTFA, COX5A,
TAF2, ENSG00000251298, CEP76, TSC22D4, UTP3, TIMM8B, UNC119, SDHB, ENSG00000241990, AL031432.3, BORCS8, UCP2, ARHGAP21, FRG1HP, ZNF254, AK3, ENSG00000245526, NORAD, SH3BGRL3, TFPT, HAUS5, ENSG00000225506, CHD8, CELF1, BRMS1L,
EXOC4, RNFT2, THSD7A, POGLUT1, CELF3, YTHDF2, UBA6-DT, EXOG, ENSG00000231584, ENSG00000273155, PRCC, DHFR2, DHRS4-AS1, C16orf95-DT, CIAO2B, DHX8, FOXK2, RNU6-2, ACADVL, UBXN6, ZNRF1, FUNDC1, DNAJC21, ZDHHC12, ACKR2,
ENSG00000229048, TNFAIP8, ENSG00000240429, SDHAP1, RPL12, MIR4665, TRIM27, ENSG00000200084, PIK3CA, PDCD2, SRRM2, SEPTIN2, ZNF7, PHTF2, TRAPPC10, AL390860.1, UTP14A, PDXDC2P, FPGS, RACGAP1, RAB11B-AS1, AL137802.2, PLEKHO1, KRR1, HDDC3,
EXOSC5, ALG14, EPOR, RORA-AS1, AP3M1, TMEM167B-DT, ENSG00000152926, SPTA1, KHK, AC100793.2, FHOD1, ENSG00000228274, MEF2C-AS1, AC009560.1, PRELID1, EAF2, CNDP2, HNRNPF, AL353708.3, HMGB2, KPNA3, YARS1, PRKDC, TIGD6, UBXN7,
COPA, PLEKHF1, SLK, SACM1L, VPS9D1, PSPH, CD99P1, CKAP2-DT, EPC1, KBTBD6, N4BP1, BANF1, HIBADH, ENSG00000246323, ENSG00000228265, PXN-AS1, COX6A1, SH3BP4, TRGV7, SSC4D, RNASE4, C9orf78, ZCCHC2, ZDHHC14, CDCA2,
RPS15A, H3-3A, MATK, PIP4P2, MXI1, ABI1, ENSG00000166848, CPAP, ENDOD1, SLC37A4, MT-TL2, PKD2L2, CCDC15, ATG4B, CCDC124, C1orf216, ENSG00000226435, TMED4, CDH24, FKTN-AS1, CARS2, QDPR, RB1-DT, AC013394.1, PDZD11,
RN7SL832P, VPS13A, UGGT1, DPH1, CHCHD7, NUS1, MRPS31, ATF3, RPL36A, ENSG00000260000, DHRS4, AL135905.1, SSR4, FANK1, ENSG00000182057, MIR130AHG, USP25, ZNF75D, DPY19L2P2, ALMS1, B4GALT1, WASHC2A, DDA1, SLC35C1, NR2F1-AS1,
TENT5A, BRD1, AL138831.1, ADCK1, UGP2, RFXANK, ENSG00000253720, MRPS12, ENSG00000274322, QTGAL, SMARCE1, SLC25A36, HMGB3P22, ENSG00000145979, UBTF, PNKP, FARSA, FAM161B, CALHM2, ILKAP, AL135960.1, RBM15, GLMP, MDH2, CLCN3,
SUN2, TIPARP, AC090360.1, ARF3, TRAPPC1, POM121, ITPK1, BMPR2, PRP4K, B3GALNT1, BBS7, HPF1, ENSG00000229068, CASP8, PUS1, EIF3J-DT, SEPTIN7, TEX52, PTEN, TOP2A, LINC01431, C1QTNF6, PYCR1, ECI2, RHOT1,
C2orf69, VRTN, ABI2, SRPRB, ZNF852, AL360182.2, TXNL4B, TEX30, LCDR, MTG2, NISCH, UBA2, VOPP1, ENSG00000272162, ZNF786, CTBP1, PIK3AP1, BCLAF1, NUCLEOLIN, ZNF142, HINT2, RTRAF, ZDHHC2, TXNDC5, PHTF1,
SPAG16, HOXB-AS1, ENSG00000206828, PPA1, CBLL1, MAD2L2, GSKIP, MITF, GK, AGFG2, ENSG00000271727, AL158832.1, C12orf43, AC074044.1, SNORD12C, SMARCAD1-DT, TMEM218, OCIAD1, TAF11, UTP25, MBP, HES5, CLK4, RASL11B, RNF114,
EAF1, CDC6, KCTD7, SNORA21, OSER1, CDK11B, EFCAB11, SNX16, ENSG00000253390, KANSL1L, SNORD18A, SNORD25, AC068831.6, CNBD2, LSM11, HOXC9, DCP1B, BRAP, AC100861.2, ID2, TOB1-AS1, ENSG00000256861, ENSG00000283352, AP3M2, STMP1,
OXCT1, SERINC1, MXRA7, AHSA1, ENSG00000279689, ENSG00000230021, TMEM45A, IL12RB2, ROCK1, AL358072.1, IDE, DNLZ, ECT2, SUCO, SUPT20H, R3HDM1, FGD5-AS1, CAPG, NUP93, MIR5695, DAZAP1, SRSF7, SLC37A3, RPS11, ZSCAN20,
TBP, CHMP6, EIF5B, SRSF3, NMD3, RCHY1, AC009570.1, CDC50A, NAPB, RAET1E-AS1, BAHCC1, DCLRE1C, R3HDM2-DT, ANAPC4, ENSG00000251396, MRPS9-AS2, ZNHIT6, RAPGEF2, KIFBP, RPS6KA4, PTGFRN, DPP7, CHMP2A, ENSG00000219682, USP19,
NARS1, LIN7C, RHPN1, SUCLG2-DT, MIR548AW, PBX3, MCEE, ZNF614, H4C8, RAD18, DCAF16, ATP5MJ, ATRN, ZSWIM3, CCSAP, ZNF23, PRKACB, NOP56, CDC16, CCDC148, NR2F6, STAG2, SEPTIN11, ENSG00000271333, ABL1,
PTPN18, NECTIN1, GZF1, PIN1-DT, CHTF8, DENND6A, AKIRIN1, DDX49, CLN3, ENSG00000283430, CRYZL1, ZNF460-AS1, ENSG00000230661, JOSD1, ITPRIP, OSGEPL1, ENSG00000255992, SLC38A2-AS1, CASP4LP, CDC42EP3, C22orf46P, PPM1G, JRK, FIGNL1, ITFG2,
SLX9, IFIT1B, SH2B1, TRAPPC5, AC130343.2, SUFU, TLCD4, HSPE1-MOB4, GDF9, ZNF585A, AC022784.3, SH3BP2, ASTE1, ENSG00000259687, ENSG00000229582, RCN1, NOTCH2, CYB5R5, MIR124-1HG, CARNMT1, APOLD1, BCL11A, YJU2, IDH1, METAP1D,
HIPK1-AS1, VCL, TTC23, MIR1302-3, ORC2, AQP3, CHCHD2, RMRP, SHLD3, AC114956.1, G3BP1, DNAJC11, ANKRD49, PROSER1, LARP4B-DT, IRF5, CYTH1, DHX32, ENSG00000267740, UQCC2, MIR6781, TIMM21, POMP, GALK2, GNL1,
AC098934.4, AC064801.1, AGK, DIS3, BCAR3, EEF1AKMT2, DLGAP1-AS6, ENSG00000234336, NAA40, AC008734.2, STAT5B, AMBRA1, SNORA68, ENSG00000225808, SLC38A12, AL020997.2, HACD3, PROS1, ENSG00000231294, KLF9, ENSG00000237753, AC093152.1, EIF2S1, SLC50A1, ZNF805,
CREBZF, DMXL1, CEP15, GSPT2, SPOP, COA6-AS1, COMMD3-BMI1, NPL, DROSHA, BROX, MAP3K1, CPT1A, LINC01972, GCC2, XRN1, HAUS2, RPE, ENSG00000244265, ANAPC10, ENSG00000225513, C6orf62, REV3L, ENTPD3-AS1, ATXN2, SMIM5,
CWC25, PSMA5, NEMP2-DT, SLC30A7, MAP4K4, IL5, MARCHF6-DT, CD3D, COA6, PPP2CA, RNU5F-1, WDR47, ARID4B, CAD, LMTK2, PLA2G15, THAP1, ENSG00000277511, LINC01572, MIR3180-4, CCDC171, KDM7A-DT, ZRANB3, MIR3189, FANCM,
ORAI1, ENSG00000255513, ERRFI1, GLB1L, ENSG00000272869, PRKCE, NHLRC2, ESD, PRKAR2A-AS1, ALYREF, MIR760, ENSG00000272277, BRPF3, PIBF1, SLC35E3, METTL15, TLNRD1, MIR3912, GSTZ1, RALB, SPIN2B, NEDD4, MIR22HG, AMACR, ENSG00000270024,
EFEMP1, RAP2C, ENSG00000156273, NCK1-DT, STIM1-AS1, FBXO43, H3C12, RBMX, PAQR9, CAMKMT, AL392046.1, ZNF57, SERTAD3, CDV3, SLC10A3, RPL36AL, ZNF22-AS1, BRIX1, YY1AP1, VTA1, POLR2C, MIR4999, PICALM, ARPC4-TTLL3, HMGCL,
RN7SL181P, UFM1, FBXO38, MAP2K2, ENSG00000278050, EBNA1BP2, SFT2D2, BRCA1, BPTF, MBNL1, OMA1, SUMO3, HEMK2, KLHDC7B-DT, DMC1, AP003086.1, CSE1L-DT, MPV17, AACS, RNU6-9, TAF5L, OPN3, CD68, BCKDHB, RPL15,
DCAF17, RXRA, MLH1, PPP1R7, GTF2E1, GRB2, PRXL2B, ODF2, RANBP10, RAB5C, AIDA, ENSG00000232912, CHD9, CNPPD1, UPF3A, SULT1A1, DGKH, KMT5B, MT-RNR1, UNC79, RB1, BAG1, EIF5A2, SLC8B1, MIR3143,
LOC645967, DSCC1, CSTB, CYP2T3P, TTC17, ZNF337-AS1, HPS4, RBX1, HIVEP1, AC145285.3, SNORD57, RFC5, TRIP13, XRCC4, AC120024.1, JDP2, STIM2, RPL23AP7, ARL6IP6, MED17, HGH1, MIR3939, Z99572.1, GPBP1L1, TRAF6,
ENSG00000255835, ENSG00000259088, URI1, TIMM10B, NRBP1, TCTN3, ZSWIM8, PSMG1, TANC1, CLTC, AC243585.2, SCFD2, RAP1B, RAB11FIP2, ENSG00000278144, CBX3P2, COPS3, SSX2IP, ENSG00000254854, RAVER2, AL357314.1, MTMR12, CAPS2, ROCK1P1, ENSG00000228323,
RBM38, GK5, COX16, MAEA, ULK1, HLA-DMA, C2CD2, ENSG00000198948, ENSG00000271714, SLMAP, ELOC, PSKH1, ENSG00000279631, ISOC2, AC017116.1, GID4, STOM, RCC1, PRMT3, ZCCHC4, ENSG00000265118, ATF4, TMEM179B, SIRT7, ZNF598,
NCBP3, ZMYM2, HJURP, LRRC34, PTTG1IP, ILF3-DT, LIG1, CDPF1, UGDH-AS1, TOP3B, ZNF271P, ZSWIM4, MMADHC-DT, PGP, LITATS1, NFKBIA, EXTL2, ZNF516-AS1, ZNF888, KLHL24, SNX20, SCMH1-DT, NAPA, JKAMP, DCTD,
KLHL25, SYNJ2, IDI1, KDM5A, YEATS4, ATG9A, PFDN2, UGCG, TMEM63B, AC008735.2, LINC02321, ARL15, TLE4, SNORD33, YIF1A, TRIP4, GRAMD1C, AC245052.1, ENSG00000196605, AGPAT4, TCTN2, FAM204A, TMBIM4, AC104984.2, QPCTL,
AC093752.2, CATIP-AS1, WFDC3, ZNF770, LACTB2, ENSG00000280734, CLBA1, INTS11, PSMD8, SDF2, AC009961.1, NPEPPSP1, APPBP2, SNORD50B, SRP72, ERMAP, ENSG00000275294, DICER1-AS1, ECD, CFAP251, PMS2, AC040977.1, ANKRD27, SIRT1, NLRC5,
H2BC6, LOC105370947, POMZP3, PCMTD1, TMEM259, ENSG00000260352, WDR87, HNRNPU, TWSG1-DT, AP000350.5, PDE4A, LOC105274304, LMO4, LYSMD1, TCP1, DNAJC10, NOSIP, ENSG00000272081, H2AZ2-DT, MDH1B, ZNF527, DIP2A, TPM3, RBM48, LAMTOR1,
NDUFS3, POU2F2, ATG14, CNST, RRAGD, RPL22, CCDC112, CD44, CNOT12, AP000282.1, ETNK1-DT, SYNPO2, AC005229.4, HNF4G, ENSG00000236153, TMEM69, CDC42, WAPL-DT, AC126763.1, TFIP11-DT, CCNY, MAPKAPK3, SLC30A5, PPRC1, ATP5IF1,
FAAP24, GGA2, CDKL2, MIX23, TEF, TLCD1, ZNF589, PFKFB2, ZFAT, NCOR1, PARP6, DNAJB4, ZSCAN16, ZNF354B, ENSG00000251131, PPM1D, CA3, ENSG00000223509, HAUS3, GPAT4, KLHL18, EXOC6B, RAP2C-AS1, CHMP1B, NFYA,
TMEM234, CCNQ, CAMK2D, MAP3K4, GTPBP2, RPS9, XRRA1, AC087289.2, LOC100996660, DLG1, ASCC3, FASTKD1, SPATA20, AKR1E2, WWC2-AS2, PELP1-DT, PSMD7-DT, SLC25A12, PIGB, SAC3D1, MIMS1, SF1, EDRF1, BZW1, PTAR1,
RRP9, RMI2, RAD23B, CAP1, SLC2A14, ENSG00000261220, HERPUD2, GLTP, POLR2J, TCEA1, ARGLU1, ZNF436, ENSG00000249494, PPFIA4, ANKRD23, ENSG00000253258, MRPL12, MIR6515, EMC4, SNRPD3, PIGG, NR1D2, ESCO2, ILRUN-AS1, KLHL9,
ZSCAN2, MIR4519, AC012306.2, PHPT1, DOK1, ZC3H6, RAB3GAP2, PDE3A, ZFP69B, RPL23A, AC051619.8, ZNF395, CTNNAL1, MRPL30, AK1, ARHGAP4, ADIPOR2, LINC00467, PTPN6, POLR2K, CDC45, RMP24, PRRG2, AL355001.2, LOC100289479,
POLR2D, ENSG00000257327, TM2D3, RNF10, ABHD14A-ACY1, NCOA5, AC008686.1, ENSG00000232098, ETFBKMT, AFTPH, ADIPOR1, LZTR1, PLIN3, ENSG00000246560, PDS5A, SLC22A16, OTUD6B, RN7SL505P, SMC4, PRKACA, CNTROB, EXD2, NUDT1, HMGCS1, CPSF4,
RDH10, TMUB2, TRIM41, SMC5, REST, ATP6AP2, MAP1LC3A, EXOC1, EEFSEC, XPO5, SUPT3H, ONECUT2, RNU6ATAC, SEC31A, HYCC2, IQCE, UBE2F-SCLY, WRNIP1, SPTLC1, GATAD1, ENSG00000259788, SUB1, ZNF790-AS1, PPIP5K2, TACC3,
GMPPA, RIT1, BRD2, KNOP1, RHOBTB2, TTC33, TGS1, ABCF1, INKA2-AS1, ZNF605, MON2, FTO, ENSG00000261071, DHRS7, SIRT5, TARS2, ZCCHC24, YWHAH-AS1, SHC4, ENSG00000280163, POP1, SLC39A6, AC125494.1, MEX3C, MDK,
TBC1D17, SEC24B-AS1, ENSG00000233396, FBXO9, DTWD2, DNAJB2, ATP2C1, ZNF12, R3HDM2, ZNF837, SLC35F5, ENSG00000259827, BTN3A3, FADS1, TUBA1B, USP45, MED29, GRK4, ANAPC2, MCTS2, CHMP5, EFCAB12, FBXO45, HDHD3, ZNF211,
B4GALT5, ENSG00000223799, TARBP2, AKAP3, ARG2, ENSG00000262420, ENSG00000228175, ENSG00000274259, SARM1, PPP1R3F, NFIA, ZNF430, ENSG00000197536, MBD4, DHX37, EEF1D, ADCK5, POLG-DT, ZNF14, ATP6V1C1, RPS6KA1, PCMT1, CALCOCO1, EZH1, AP001267.1,
RABL2A, ITPRID2, MIR3136, CYTL1, TK2, STX11, TAF9, MLC1, ATP1A1-AS1, ZC2HC1C, SIRAL2, HYMAI, MTCH1, RPL8, MTHFD2, LINC-PINT, PSMB10, ZFAND1, CCNE2, SRP72P2, CKAP5, CKLF, SPEF2, ZNF286B, RING1,
TSG101, KCTD21, ZNF350, SPRY1, AL137798.1, SLC1A5, TENT4A, ENSG00000279259, PINX1, KLF3, C11orf98, RNU6-7, ANKH, TXNDC16, AC084018.2, IRF9, RNU7-50P, FBXL12, DIS3L2, ENSG00000266969, ZNF425, AGK-DT, PSMG2, ST3GAL3, RABGEF1,
TAGLN2, DR1, MTSS1, ERMP1, DGCR2, MKNK1, HVCN1, VPS53, LDLRAD4, THTPA, SERTAD2, MOB3A, PCDH9, LOC100507250, UBE2C, PPP4R2, FOXA3, GORASP1, LIMK2, ABHD18, EFCAB6-DT, ZNF761, AC016831.1, ZNF219, SHOX2,
PPM1L, PAQR8, TYW5, RPL18, POLD3, RPS18, MTFR1L, FAXDC2, THBS4, ENSG00000267140, IMP4, AP1B1, RFPL2, HDAC9, IBA57-DT, BZW2, AL138762.1, LRRIQ3, MALAT1, MPHOSPH6, TIGD1, ARHGAP15, PARP10, PARP4, MNAT1,
CNIH4, NUFIP2, EEIG1, INTS12, SLC9B1, MBNL2, SMIM30, RABEPK, SNAP47, RBBP6, MIDEAS, AC008906.2, TERF1, TOMM40, IRF2BP1, ZNF56P, ENSG00000253695, ATP6V0E1, TNFRSF6B, EOLA1-DT, GTPBP1, SCRN3, CCT7, MYCBP2, DDAH2,
LRRC37B, MIER2, PRPF38A, SCNN1A, EHBP1L1, NME1-NME2, KLC1, LMNB1-DT, PGD, ENSG00000244239, ZC3H4, GFI1B, SMIM10L1, SMAD7, CTNNBIP1, C4orf33, SLC16A10, RPL11, BACC1, ENSG00000282988, TRIB2, MCU, TMX2, KANK3, ENSG00000283635,
ENSG00000272525, C1QL1, AC074050.2, PTENP1-AS, NUP88, AC080075.1, ARHGAP11B-DT, TASP1, SPPL3, LYRM7, LEF1-AS1, FBXO11, LOC100422497, JPT1, EEF1A1P23, ZBTB7B, STRADB, UAP1, NEPRO-AS1, ERAL1, ATP5MK, BBS10, THUMPD2, ENSG00000230658, WDR35-DT,
PFDN4, ENSG00000224418, ENSG00000276991, BUD23, ENSG00000259066, SUCLG1, LYRM1, SPC24, CATSPERG, HELQ, GEMIN2, SETD1B, DCBLD2, BTN3A2, HEATR6, E4F1, GGPS1, GGCTP1, RNF111, MECP2, GNPNAT1, CENPH, SNORD2, KLHL32, ZFTRAF1,
ENSG00000176700, RAF1, ZBED8, TMEM105, SHLD2P1, ENSG00000226419, WASH3P, ZNF473, LNPK, THAP5, ENSG00000224358, UBXN1, SENP2, DOCK8, TRNT1, C9orf163, ENSG00000272645, ARPC2, LACTB2-AS1, LINC03014, SLC39A8, SLC29A1, COX14, DNAJB9, HADHB,
PDE4D, KATNIP, PPP1R18, TNFRSF10A-DT, TFR2, TTC14-DT, SAXO1, UBE2J1, CRAMP1, CACNA2D4, BIRC6, BICD1, EIF3H, MKS1, AMZ2, MPHOSPH9, DCK, CREB3L4, GSN, TOE1, BNIP3L, ENSG00000269646, STRN, SERINC4, CDIPTOSP,
ENSG00000267852, SMC1A, UBQLN1-AS1, ZNHIT3, ENSG00000272459, SYNGR4, NBPF1, ZNF234, ENSG00000255663, NHLRC3, CS, RECQL4, NR2C2, HOOK3, TEX29, RNGTT, HNRNPH3, AL513320.1, ENSG00000267736, HINT1, EFL1, GPN1, SDHAF2, LINC01465, MBD5,
MRPL1, RIPOR1, KBTBD4, CASP2, KTN1, TRABD, ZNF333, ANKHD1, IKBKB, NIPA2, RPSAP31, ZNF143-AS1, ECSIT, RLF, LDHA, HHEX, ENSG00000223519, AHCYL1, RELL1, NPTN, WDR12, DUSP7, TEPSIN, SRD5A1, AC018761.2,
LOC100289230, ZGRF1, PHLPP2, SBF2, ENSG00000271443, ENSG00000258384, CHCHD6, DAO, SLC1A4, TFB1M, MTCL1, ZMIZ1-AS1, AL022157.1, STK38L, RPS29, RBM34, DNAAF2, AQP11, NAXD, ANK1, RASD1, CDK16, HIST1H3C, SZT2, MAPKBP1,
ATP5F1B, AC067751.1, KIF14, ZNF266, PNRC1-DT, AC011498.1, ENSG00000223546, SUMO1, MBNL1-AS1, ENSG00000256073, ANKMY2, DHPS, PIK3CD, GET3, REL, PDXP-DT, ZC3H7B, MROH1, RPL29, SRRD, ENSG00000262587, PAPSS1, LINC02175, ENSG00000269107, B3GALNT2,
MAFTRR, ENSG00000263293, TRIM33, SNAPC3, TSR2, TUBA4A, ZMYM5, ENSG00000257052, ERI2, LLGL1, SNORA71D, CCDC174, ZNF610, PPAT, ENSG00000280607, FBXL9P, RTL8B, ESPL1, PRH1, LTAP1, LRP12, USP14, RPLP1, THUMPD3, ERCC4,
ADRM1, APBA3, USP51, UBE2E3, PDZD2, HOXA9, OSTC, PTOV1-AS1, DDHD1, PLD3, SEC62, GNAS, MIR4437, GABBR1, DNAJA4-DT, AC134407.1, PAFAH1B2, AP001062.2, TRMT112, KIF5B, TMA16, RRM2, USP32, WDR77, RRAGC,
AC005342.1, C3orf18, TMED2, NARF, GINS3, TEDC2, RNMT, ZNFX1, DPH3, LOC101928894, GRK5, YIF1B, AC131971.1, USP8, F8, ENSG00000273269, DPY19L3-DT, MKLN1-AS, ARFIP1, ANKRD42-DT, ENSG00000233405, SPICE1, MRPL40, CCDC57, AC013565.3,
PPAN-P2RY11, TSACC, BPNT2, CHIC1, CCDC9, CAT, PPP2R2C, ENSG00000270607, DDX5, SREK1IP1, OSGEPL1-AS1, DYNLRB1, PYROXD1, EFCAB14, METAP1, PANK3, MT-TE, PAPOLA, ERI1, ENSG00000268364, SUGT1P1, FLJ30679, ENSG00000272273, MZT2A, SREBF1,
POT1, GOT1, COQ3, AC020659.2, MT-TW, KDSR, RNF217, SNORD83A, CMC1, EMID1, PABIR1, EBF3, ERN1, ENSG00000269388, AC106739.1, MIR4757, FKBP1A, STK24, GTF2A1-AS1, BECN1, ENSG00000163156, SAT1, ZNF525, ENSG00000267265, DENND6A-DT,
ATP2B1, HYOU1, ZBTB6, ANXA6, AL354892.2, EHD4, ENSG00000246889, ASH2L, AURKB, EPRS1, NIPSNAP2, CDK11A, ENSG00000271855, FAM187A, MIR320A, LIAT1, ZNF37BP, TMEM60, HMGXB3, LPCAT3, GTF2H5, JAK2, RNU6-925P, PTPRCAP, GATA3-AS1,
ENSG00000248275, TRIM26, TYW1B, HIKESHI, PPP1R37, SLC33A1, TPMT, AC020765.2, ZNF286A, ENSG00000260281, CSGALNACT2, NOL6, SNHG7, VIM-AS1, CCDC87, PJA2, ENSG00000235945, CDC14B, ZNF668, ENSG00000186301, TOMM20, MIR550A3, YPEL5, AC243960.1, SOCS4,
PIGBOS1, ENSG00000280331, LOC127814295, MTAP, GTF3C3, RWDD3, SEC24D, BAK1, NET1, ENSG00000228485, KLHL11, GCA, SEL1L, STAT3, CCDC110, CCDC66, UBN1, MICU3, ZNF740, TRIM59-IFT80, AC018926.2, URGCP, PEX12, RNVU1-31, ATAD3A,
NABP1, RAB2A, LMO3, RPIA, TOP2B, ENSG00000268643, RAN, HTATSF1, RNA5S12, CATSPERE, LONRF1, TECPR2, RMP64, RNU6-8, BLMH, COX10, ENSG00000247199, CDKN1B, ENSG00000164053, BCKDHA, CNNM3, BAZ1A, SNX9, NOC3L, INPPL1,
KIFC1, PGS1, MRPL14, LOC124900291, KHDRBS1, DTWD1, FAIM, MIR548C, AKT2, MTCH2, GANAB, ANXA11, EXOSC6, GSK3B, FBXO25, AC009163.7, NTAN1, ELAC2, KPNA1, TUBGCP6, CALM3, KAT6B, ZNF165, TRIM65, ARRB1,
H2BC20P, RNF167, ZNF564, HADH, NF2, PSMB1, ISL2, SLC38A6, MFSD11, DPCD, ZNF200, IP6K2, RRN3, CENPE, RAD51C, ZFYVE27, IRS1, EIF4G3, PHIP, ATN1, PGRMC2, TCERG1, CLIC4, ENSG00000258048, AC021491.1,
B3GALT4, GPR19, KEAP1, AC100835.1, SUN1, NFX1, SENP3, HAUS4, STXBP5-AS1, ENSG00000242444, ZNF644, KLF13, ING4, DIP2B, AMDHD1, S100A11, MED15, ENSG00000261067, NUP133, CNOT8, KIF11, ARSB, TMEM186, CDK5RAP3, VASP,
MINCR, IFT74, ZNF784, RNF4, NOL9, CSRP1-AS1, SLC14A1, FCF1, KPNB1-DT, IL18R1, PARP9, LARS1, MMADHC, ANKFY1, CCDC91, ZNF8-ERVK3-1, CHST12, TTI1, SUV39H2, RSBN1L, SERAC1, VPS11, STAM, WDTC1, JMJD6,
DRC9, SLBP, TTC12-DT, ENSG00000255045, TNKS, NFKBIZ, CCDC150, PRR4, TC2N, LOC124902769, GINS4, ACYP2, SNX1, TSPAN5, ENSG00000224616, ATF5, PDE6D, ATP6V0C, TARS3, MX1, ENSG00000269476, KAZALD1-DT, MAGIX, SLC44A1, TIRAP,
CD302, JMJD7-PLA2G4B, SENP1, DHCR7, HOOK2, SNRPE, HLA-B, ZBED5-AS1, DONSON, AC092944.1, AC084809.1, VDAC1, WDR1, SNORA50C, TAF3, TADA2A, OXSM, EXTL3-AS1, SPC25, POLD2, TMTC3, KIF22, ENSG00000177738, PKD2, ENSG00000258674,
DNAJC27-AS1, ENSG00000229947, ZFYVE26, PAICS, GABRB3, SERHL2, RBMX2, VGLL4, CHURC1-FNTB, NDOR1, NDUFA10, ATP6V0A1, ERICH1, ENSG00000270405, ENSG00000279369, AL031665.2, ABHD5, IKBIP, TTC21A, SCRIB, SLX4, ENSG00000267001, OAF, AC093677.2, THEM4,
DPY19L3, TAP2, PURB, PTRHD1, IFT27, AL662844.4, OXR1, LINC00652, RHOB, CENPBD1P, AC011445.2, PPIH, PRRT2, LAMTOR5-AS1, RPS25, METTL6, RAD1, BCL2L13, H2BC7, FAM76A, PRPF8, TASOR, PLK3, NDUFV3, MRPS18B,
BSDC1, PHF6, SERPINB8, MIR933, PDCD5, TRAF7, EID1, ENSG00000270761, TRIM25, ST3GAL1, CEP95, GMNN, RBM45, FPGT-TNNI3K, FBL, ARID1A, SP140L, MTERF2, VPS26A, UMPS, AC139530.1, FAM227B, SLC25A39, ENSG00000281348, FIG4,
E2F2, H4C13, GNAI3, ZNF582-DT, LEPR, RPP14, AC003102.1, TST, MICAL2, TMEM214, LRRC8D, ZNF252P, ENSG00000260274, OPLAH, PRELID3A, GEMIN6, PCM1, IRGQ, AC096649.1, RBM25, ABCG2, IL10RB, DORIP1, ZNF567, LENG1,
ZNF687, DGLUCY, BICRA, PBX1-AS1, BDNF-AS, USP39, ENSG00000280852, DCPH1, SLC30A9, KBTBD8, MIR153-1, CYSTM1, NCAPG, PRKAB1-AS1, SNX5, THOP1, MELK, ODAD1, PANK2, ERGIC3, SUDS3, ENSG00000261884, ENSG00000259943, IQCB1, UTP6,
MRPL21, ENSG00000215447, SEPTIN8, AC103724.3, CCNB1IP1, NKX3-1, RBM26-AS1, ENSG00000197912, SAP30L, JTB, NEMP2, ADAP2, RBMS1, NLRP12, ABCD4, SNORD42B, RPS14, FGF22, KDM2B, UXT, MIR4678, DRG2, MIR5696, ANKLE1, AC087752.3,
ENSG00000245322, BAG6, ELF2, ASB16-AS1, SYBU, WIPF2, P4HB, ATP13A3, RAB14, RBFOX2, OSER1-DT, HDAC4-AS1, LAIR1, WASL-DT, CCT5, MT-TF, CD3G, ENSG00000225727, PIDD1, TNRC6C-AS1, RBPMS-AS1, VEGFA, NSD3, AC007029.1, ENSG00000267699,
COQ8A, RPS6KA2, SDHAP2, NMNAT1, ENSG00000242094, PROCA1, KATNAL2, TRHDE, CARHSP1, AL162231.2, COA4, ERAP2, MIATNB, ENSG00000260285, YME1L1, WDR74, RPLP0, ENSG00000240050, DPY19L1, KDM6A, SOCS1, ARRDC3, YAE1, VPS18, TPRN,
HGS, PPP1R3D, ENSG00000240875, ENSG00000235354, UBE2F, NFATC3, GPATCH8, MIR6090, TMEM150A, AFF3, NECAP1, TMEM263, DDX6, TRIQK, EXO5, FRMD8, LINC00680, NHP2, IMPACT, PRDX2, SCAANT1, DEPDC1, AL049780.2, MAPK3, AP001269.4

Factor: MEN1 (menin 1)
